BORA
Homo sapiens, miEAA, miRTarBase mature

microRNAs (4):
hsa-miR-181d-5p, hsa-miR-192-5p, hsa-miR-193b-3p, hsa-miR-215-5p
